Set: Domain of unknown function DUF1605
Species: Homo sapiens
Database: Harmonizome dataset InterPro Predicted Protein Domain Annotations
Link: https://www.ebi.ac.uk/interpro/entry/IPR011709
Set type: protein domain
Association: protein-protein domain associations by sequence similarity to domain signatures
Measurement: association by computational motif search

Genes (17):
- DHX15 (DEAH-box helicase 15)
- DHX16 (DEAH-box helicase 16)
- DHX29 (DExH-box helicase 29)
- DHX30 (DExH-box helicase 30)
- DHX32 (DEAH-box helicase 32 (putative))
- DHX33 (DEAH-box helicase 33)
- DHX34 (DExH-box helicase 34)
- DHX35 (DEAH-box helicase 35)
- DHX36 (DEAH-box helicase 36)
- DHX37 (DEAH-box helicase 37)
- DHX38 (DEAH-box helicase 38)
- DHX40 (DEAH-box helicase 40)
- DHX57 (DExH-box helicase 57)
- DHX8 (DEAH-box helicase 8)
- DHX9 (DExH-box helicase 9)
- DQX1 (DEAQ-box RNA dependent ATPase 1)
- YTHDC2 (YTH N6-methyladenosine RNA binding protein C2)
